Organism: Homo sapiens
Source: Harmonizome dataset GO Cellular Component Annotations
Set type: cellular component
Association: gene-cellular component associations from curated gene annotations
Measurement: association by literature curation

Genes (8):
ERCC8 SLX4 POLD1 RAD23B XPC ERCC1 CETN2 ERCC4

Set: nucleotide-excision repair complex
Any complex formed of proteins that act in nucleotide-excision repair. (Gene Ontology, GO_0000109)
Link: http://amigo.geneontology.org/amigo/term/GO:0000109
